# positive regulation of cell-cell adhesion mediated by integrin

Organism: Xenopus tropicalis
Source: Gene Ontology annotations
Aspect: biological process
Evidence codes: IBA biological aspect of ancestor

Any process that activates or increases the frequency, rate, or extent of cell-cell adhesion mediated by integrin.

Genes annotated directly (1):
- podxl (podocalyxin like): involved in, IBA

Identifier: GO:0033634
Synonyms: positive regulation of cell-cell adhesion mediated by integrin complex
Parent terms: is a positive regulation of cell-cell adhesion; is a positive regulation of cell adhesion mediated by integrin; is a regulation of cell-cell adhesion mediated by integrin
Regulates: positively regulates cell-cell adhesion mediated by integrin
